Jmy
Mus musculus, miEAA, NPInter mature

microRNAs (13):
- mmu-miR-124-3p
- mmu-miR-141-3p
- mmu-miR-221-3p
- mmu-miR-25-3p
- mmu-miR-32-5p
- mmu-miR-363-3p
- mmu-miR-367-3p
- mmu-miR-369-3p
- mmu-miR-378a-3p
- mmu-miR-676-3p
- mmu-miR-691
- mmu-miR-92a-3p
- mmu-miR-92b-3p
